Organism: Mus musculus
Source: DoRothEA, low-confidence levels D and E
Confidence scale: A (highest, curated) to E (lowest, predicted from motifs or co-expression)

Confidence E, positive mode of regulation (382):
Abca8b, Abca9, Abcc9, Acox2, Adam33, Adamtsl1, Adamtsl3, Adcyap1r1, Add1, Add3, Adgra2, Aff3, Ahnak2, Akap12, Akap6, Akt3, Aldh1l2, Alpk3, Amot, Angpt1, Angptl2, Ank2, Ankfy1, Ankrd44, Anks1,
Anks1b, Antxr2, Aoc3, Ar, Arhgap20, Arhgap28, Arhgef17, Arhgef25, Arhgef6, Atl1, Bace1, Bag2, BC034090, Bche, Bhmt2, Bicc1, Bmper, Bmpr1b, Bnc2, Boc, C1qtnf2, C1s1, C1s2, C2, Cacna1c,
Cacna2d1, Cald1, Cav1, Cavin1, Cc2d2a, Ccdc170, Ccdc39, Ccdc8, Ccdc80, Ccdc89, Ccn5, Cd99l2, Cdc42bpa, Cdh11, Cdk15, Cdon, Cep126, Chrdl1, Cilp, Clmp, Cmklr2, Cmtm3, Cnksr2, Cnn1, Cnpy4,
Cntln, Col11a1, Col14a1, Col1a2, Col3a1, Col4a5, Col5a1, Col5a2, Col6a1, Col6a3, Col8a1, Coro2b, Cpeb1, Cped1, Cpq, Cpxm2, Crebl2, Csrnp3, Csrp1, Ctf1, Ctif, Cyp2u1, Cyria, Dcbld2, Dchs2,
Dclk1, Dcn, Ddr2, Dennd2b, Dgkb, Dhfr, Dmd, Dmgdh, Dnaaf9, Dnajc13, Dnm1, Dock7, Dpt, Dpysl3, Dsel, Dync1i1, Dync2h1, Dzip1, Ebf1, Ebf2, Ebf3, Ecm2, Efna5, Eln, Eml1,
Enox1, Epb41l2, Epha7, Evc, Evc2, Extl2, F10, F11r, Fam114a1, Fam180a, Fat4, Faxc, Fbln1, Fbln2, Fbln5, Fbn1, Fbxl7, Fez1, Fgf14, Fgf2, Fgfr1, Fhl1, Fibin, Filip1, Fkbp7,
Fkbp9, Flrt2, Fndc1, Frmd6, Fstl1, Fxyd6, Fzd7, Gas1, Gdf10, Gdf6, Gfra1, Ghr, Gli2, Gli3, Glt8d2, Gnao1, Gnaz, Gpc3, Gpc6, Gpr161, Gpx8, Gria3, Hacd1, Hand2, Heph,
Hltf, Hmcn1, Hoxc4, Hspb6, Htr2a, Htr2b, Htra1, Ifit3, Ifit3b, Igf2, Igfbp5, Igsf11, Il17rd, Irag1, Islr, Itga8, Itgbl1, Itih5, Jazf1, Kank2, Kat6b, Katnal1, Kcna1, Kctd8, Kirrel1,
Klhl13, Klhl4, Lama4, Lats2, Lims2, Lmo3, Lmod1, Lpar1, Lrch2, Lrfn5, Lrp1, Lrrn4cl, Mab21l1, Magi2, Man1c1, Man2b2, Map1a, Map3k12, Map6, Mark1, Marveld1, Mbnl3, Meis2, Meox2, Mfap4,
Mfap5, Mgarp, Mitf, Mn1, Mpdz, Msrb3, Mxra8, Myh10, Myl9, Mylk, Nalcn, Nav3, Ncald, Ncs1, Ndn, Nfia, Nfix, Niban1, Nkx3-2, Nlgn1, Nos1, Nova1, Npr2, Nr2f2, Nrk,
Nt5e, Nxpe3, Ogn, Olfml2a, Olfml3, Omd, Osr1, Otogl, Palld, Palm, Pam, Pard3b, Pbx1, Pcdh18, Pcdh9, Pcdhb15, Pcdhb18, Pcdhgb7, Pcnx2, Pcyt1b, Pde4dip, Pdgfrb, Pdgfrl, Pdlim7, Pdzrn3,
Pdzrn4, Peak1, Pgm5, Pgr, Pi16, Pip4p2, Pnma8b, Podn, Poglut3, Popdc1, Ppp1r12b, Ppp2r2b, Prdm8, Prickle1, Prkacb, Prkg1, Prrg3, Prrx1, Psap, Psd, Ptger3, Ptgis, Ptprq, Rab23, Rab42,
Rab9b, Rassf8, Rbfox2, Reck, Reep1, Rerg, Rgl1, Rgs22, Rhobtb1, Rims2, Rnf150, Robo1, Rprm, Rps6ka5, Rspo3, Runx1t1, Sall2, Scara5, Scn9a, Scrg1, Scube3, Sdc2, Sema3c, Setbp1, Sfrp2,
Sgcd, Sh3bgr, Shc3, Shisal1, Siglec1, Slc18a2, Slc1a7, Slc2a10, Slc8a1, Slit2, Slit3, Slitrk3, Smoc2, Snx29, Sobp, Sod3, Sorbs1, Spock1, Ssc5d, Sspn, St3gal3, St3gal5, Stk32a, Stxbp5, Syde1,
Syde2, Synpo2, Tagln, Tbx18, Tenm3, Tgfb2, Timp2, Tmem200b, Tmem47, Tmem98, Tmod2, Tnrc18, Tns1, Tnxb, Tpm1, Tril, Tro, Trpc1, Tspan18, Ttc28, Tub, Tusc3, Twist2, Twsg1, Vstm4,
Wasf3, Wipf1, Xpnpep2, Zcchc24, Zeb1, Zfp521, Zfpm2

Transcription factor: Zfhx4 (zinc finger homeodomain 4)
